transferase activity, transferring one-carbon groups
Arabidopsis thaliana, Gene Ontology annotations

Catalysis of the transfer of a one-carbon group from one compound (donor) to another (acceptor).

Identifier: GO:0016741
Parent terms: is a transferase activity
Child terms with annotated genes: methyltransferase activity (336); hydroxymethyl-, formyl- and related transferase activity (15); carboxyl- or carbamoyltransferase activity (4)
Aspect: molecular function
Further genes annotated only to more specific terms: 352
Evidence codes: IEA electronic annotation

Genes annotated directly (3):
- THY-2 (thymidylate synthase 2): enables, IEA
- AT2G21550 (Bifunctional dihydrofolate reductase/thymidylate synthase): enables, IEA
- THY-1 (thymidylate synthase 1): enables, IEA
